# chloride channel activity

Organism: Aspergillus nidulans FGSC A4
Source: Gene Ontology annotations
Aspect: molecular function
Evidence codes: IEA electronic annotation

Enables the energy-independent facilitated diffusion of a chloride ion through a transmembrane aqueous pore or channel.

Genes annotated directly (2):
- ANIA_02308 (chloride channel protein): enables, IEA
- ANIA_06311 (chloride channel protein): enables, IEA

Further genes annotated to more specific terms (2):
- ANIA_06909 (protein BEST2)
- ANIA_02251 (protein BEST1)

Identifier: GO:0005254
Parent terms: is a monoatomic anion channel activity; is a chloride transmembrane transporter activity
Child terms with annotated genes: voltage-gated chloride channel activity (3)
